Disease: Cerebellar ataxia-hypogonadism syndrome
Species: Homo sapiens
Database: Orphanet rare diseases and associated genes
Description: Cerebellar ataxia-hypogonadism syndrome is a very rare autosomal recessive neurodegenerative disorder characterized by the combination of progressive cerebellar ataxia with onset from early childhood to the fourth decade, and hypogonadotropic hypogonadism (delayed puberty and lack of secondary sex characteristics). Cerebellar ataxia-hypogonadism syndrome belongs to a clinical continuum of neurodegenerative disorders along with clinically overlapping disorders such as ataxia-hypogonadism-choroidal dystrophy syndrome.
Identifier: ORPHA:1173
Parent terms: is a Hereditary ataxia; is a Rare disorder with multisystemic involvement and congenital hypogonadotropic hypogonadism

Associated genes (2):
- PNPLA6 (patatin like domain 6, lysophospholipase): disease-causing germline mutation(s), PMID:24355708
- RNF216 (ring finger protein 216): disease-causing germline mutation(s) (loss of function), PMID:23656588
